Organism: Mus musculus
Source: miEAA, miRTarBase mature

microRNAs (6):
- mmu-miR-1928
- mmu-miR-221-3p
- mmu-miR-222-3p
- mmu-miR-539-5p
- mmu-miR-669d-5p
- mmu-miR-706

microRNA set: Ehd4
